Organism: Caenorhabditis elegans
Source: Gene Ontology annotations
Aspect: biological process
Evidence codes: IBA biological aspect of ancestor; IDA direct assay; IEA electronic annotation

Genes annotated directly (7):
- cps-6 (Endonuclease G, mitochondrial): involved in, IDA PMID:20382228; IDA PMID:27346342
- crn-4 (3'-5' exonuclease crn-4): involved in, IDA PMID:18981218
- eme-1 (Crossover junction endonuclease MUS81;ERCC4 domain-containing protein): involved in, IEA
- lem-3 (Ankyrin repeat and LEM domain-containing protein 1 homolog): involved in, IDA PMID:22383942
- mus-81 (Crossover junction endonuclease MUS81): involved in, IEA
- W02F12.4 (Exonuclease domain-containing protein): involved in, IBA
- Y17G7B.12 (RNA exonuclease 4): involved in, IBA

Further genes annotated to more specific terms (10):
- crn-3 (Exosome complex component 10 homolog)
- dcr-1 (Death-promoting deoxyribonuclease)
- nuc-1 (Deoxyribonuclease-2)
- crn-7 (Cell-death-related nuclease 7)
- crn-1 (Flap endonuclease 1)
- wah-1 (Pyr_redox_2 domain-containing protein)
- crn-2 (Deoxyribonuclease TATDN1)
- crn-6 (Cell death-related nuclease 6)
- cyn-13 (Peptidyl-prolyl cis-trans isomerase;Peptidyl-prolyl cis-trans isomerase E)
- crn-5 (Exosome complex component RRP46 homolog)

GO term: DNA catabolic process
The cellular DNA metabolic process resulting in the breakdown of DNA, deoxyribonucleic acid, one of the two main types of nucleic acid, consisting of a long unbranched macromolecule formed from one or two strands of linked deoxyribonucleotides, the 3'-phosphate group of each constituent deoxyribonucleotide being joined in 3',5'-phosphodiester linkage to the 5'-hydroxyl group of the deoxyribose moiety of the next one.
Identifier: GO:0006308
Synonyms: DNA breakdown; DNA catabolism; DNA degradation
Parent terms: is a DNA metabolic process; is a nucleic acid catabolic process
Child terms with annotated genes: apoptotic DNA fragmentation (12)
